Organism: Aspergillus nidulans FGSC A4
Source: Gene Ontology annotations
Aspect: molecular function
Evidence codes: IBA biological aspect of ancestor; IDA direct assay; IEA electronic annotation

Genes annotated directly (4):
- acoB: enables, IBA; IEA
- acoA: enables, IDA PMID:23106124; IBA; IEA
- ANIA_05300 (uncharacterized protein): enables, IBA; IEA
- ANIA_07642 (uncharacterized protein): enables, IBA

GO term: aconitate hydratase activity
Catalysis of the reaction: citrate = isocitrate. The reaction occurs in two steps: (1) citrate = cis-aconitate + H2O, (2) cis-aconitate + H2O = isocitrate. This reaction is the interconversion of citrate and isocitrate via the labile, enzyme-bound intermediate cis-aconitate. Water is removed from one part of the citrate molecule and added back to a different atom to form isocitrate.
Identifier: GO:0003994
Synonyms: aconitase activity
Parent terms: is a hydro-lyase activity
